# increased brain sterol level

Organism: Mus musculus (genes given as human orthologs)
Source: Harmonizome dataset MPO Gene-Phenotype Associations
Set type: phenotype
Association: gene-phenotype associations from phenotyping studies of knockout mice
Measurement: association by various assays depending on phenotype

greater level in the brain of any of a group of predominantly unsaturated solid alcohols of the steroid group, usually with a hydroxyl group (OH) attached to the third carbon atom, and are present in the fatty tissues of plants and animals; sterols may be found either as free sterols, acylated, alkylated, sulfated, or linked to a glycoside moiety which can be itself acylated (Mammalian Phenotype Ontology, MP_0012228)

Genes (2):
NPC1, MECP2

Link: http://www.informatics.jax.org/searches/Phat.cgi?id=MP:0012228
